Gene list: TG(16:0/16:0/24:1(15Z))
Species: Homo sapiens
Database: Harmonizome dataset HMDB Metabolites of Enzymes
Link: http://www.hmdb.ca/metabolites/HMDB43897
Set type: metabolite
Association: protein-metabolite associations by manual literature curation
Measurement: association by literature curation

Genes (34):
APOA1, APOA4, APOA5, APOB, APOC3, APOE, CD36, CEL, CES1, CETP, CPT1A, CPT1B, CPT2, DGAT1, DGAT2, LIPA, LIPC, LIPE, LIPF, LIPG, LPL, MGLL, MOGAT1, MOGAT2, MOGAT3,
MTTP, P4HB, PLB1, PNLIP, PNLIPRP1, PNLIPRP2, PNPLA3, PNPLA4, SLC27A1
